# Intermediate monocyte, Undefined

Organism: Homo sapiens
Source: CellMarker 2.0
Tissue: Undefined
Condition: normal

Marker genes (2):
- FCGR3A (Fc gamma receptor IIIa): reported as CD16; experiment (PMID 31543877, 33717169)
- CD14 (CD14 molecule): experiment (PMID 31543877, 33717169)

Cell Ontology: CL:0002393
Papers: Human Monocyte Subsets and Phenotypes in Major Chronic Inflammatory Diseases. Frontiers in immunology 2019 (PMID 31543877) | Immunological Feature and Transcriptional Signaling of Ly6C Monocyte Subsets From Transcriptome Analysis in Control and Hyperhomocysteinemic Mice. Frontiers in immunology 2021 (PMID 33717169)
